Organism: Mus musculus
Source: MSigDB 2026.2.Mm, Mammalian Phenotype Ontology

Members (75):
- 1700016L21Rik (RIKEN cDNA 1700016L21 gene)
- Aire (autoimmune regulator)
- Anxa7 (annexin A7)
- Aqp12 (aquaporin 12)
- B2m (beta-2 microglobulin)
- Ccpg1 (cell cycle progression 1)
- Cd38 (CD38 antigen)
- Cel (carboxyl ester lipase)
- Cftr (CF transmembrane conductance regulator)
- Ciita (class II transactivator)
- Cpa1 (carboxypeptidase A1, pancreatic)
- Ctla4 (cytotoxic T-lymphocyte-associated protein 4)
- Ctrb1 (chymotrypsinogen B1)
- Ctrc (chymotrypsin C)
- Ctsb (cathepsin B)
- Ctsl (cathepsin L)
- Ctss (cathepsin S)
- Cuzd1 (CUB and zona pellucida-like domains 1)
- E2f1 (E2F transcription factor 1)
- F2rl1 (F2R like trypsin receptor 1)
- Fcgr2b (Fc receptor, IgG, low affinity IIb)
- Flicr (Foxp3 regulating long intergenic noncoding RNA)
- Gad2 (glutamic acid decarboxylase 2)
- H2-Ab1 (histocompatibility 2, class II antigen A, beta 1)
- Hnf1b (HNF1 homeobox B)
- Icos (inducible T cell co-stimulator)
- Ighm (immunoglobulin heavy constant mu)
- Il1rl1 (interleukin 1 receptor-like 1)
- Il2 (interleukin 2)
- Il4 (interleukin 4)
- Ins2 (insulin II)
- Irak3 (interleukin-1 receptor-associated kinase 3)
- Lat (linker for activation of T cells)
- Lepr (leptin receptor)
- Lpo (lactoperoxidase)
- Map3k14 (mitogen-activated protein kinase kinase kinase 14)
- Mbd2 (methyl-CpG binding domain protein 2)
- Men1 (multiple endocrine neoplasia 1)
- Mertk (MER proto-oncogene tyrosine kinase)
- Mir216a (microRNA 216a)
- Mir216b (microRNA 216b)
- Mir217 (microRNA 217)
- Mtus1 (mitochondrial tumor suppressor 1)
- Nlrp1a (NLR family, pyrin domain containing 1A)
- Nos2 (nitric oxide synthase 2, inducible)
- Pax6 (paired box 6)
- Pdcd1lg2 (programmed cell death 1 ligand 2)
- Pdx1 (pancreatic and duodenal homeobox 1)
- Pla2g4a (phospholipase A2, group IVA (cytosolic, calcium-dependent))
- Ppia (peptidylprolyl isomerase A)
- Prf1 (perforin 1 (pore forming protein))
- Prss3b (serine protease 3B)
- Ptprn (protein tyrosine phosphatase receptor type N)
- Pzp
- Rapgef3 (Rap guanine nucleotide exchange factor (GEF) 3)
- Rragc (Ras-related GTP binding C)
- Sec16a (SEC16 homolog A, endoplasmic reticulum export factor)
- Sec23b (SEC23 homolog B, COPII coat complex component)
- Sell (selectin, lymphocyte)
- Slc39a5 (solute carrier family 39 (metal ion transporter), member 5)
- Smad3 (SMAD family member 3)
- Socs1 (suppressor of cytokine signaling 1)
- Sycn (syncollin)
- Tgfb1 (transforming growth factor, beta 1)
- Thbs1 (thrombospondin 1)
- Tlr2 (toll-like receptor 2)
- Tlr5 (toll-like receptor 5)
- Tlr7 (toll-like receptor 7)
- Tnfrsf1b (tumor necrosis factor receptor superfamily, member 1b)
- Tnfrsf9 (tumor necrosis factor receptor superfamily, member 9)
- Top3b (topoisomerase (DNA) III beta)
- Trex1 (three prime repair exonuclease 1)
- Ttc39aos1 (Ttc39a opposite strand RNA 1)
- Unc93b1 (unc-93 homolog B1, TLR signaling regulator)
- Zfp14 (zinc finger protein 14)

Gene list: MP_PANCREAS_INFLAMMATION
local accumulation of fluid, plasma proteins, and leukocytes in the pancreas
Exact source: MP:0001869
